# abdominal 7 lateral adult muscle precursor cell

Organism: Drosophila melanogaster
Source: FlyBase phenotype annotations (phenotypic class, or the anatomical structure affected)

Any abdominal lateral adult muscle precursor cell (FBbt:00003243) that is part of some abdominal segment 7 (FBbt:00000028).

Genes whose perturbation gives this phenotype (2):
- numb (numb): numb<1> PMID:9716535; numb<1> PMID:9428422
- insc (inscuteable): insc<8> PMID:9428422

Identifier: FBbt:00003250
Synonyms: lateral adult muscle precursor cluster abdominal 7
Parent terms: is a abdominal lateral adult muscle precursor cell; part of abdominal segment 7
